# Pancreatic Carcinoma

Organism: Homo sapiens
Source: Enrichr library GeDiPNet 2023
Set type: genes associated with a disease
Resource: http://gedipnet.bicnirrh.res.in/

Genes (10):
- TP53 (tumor protein p53)
- BRD4 (bromodomain containing 4)
- SMAD4 (SMAD family member 4)
- BRCA2 (BRCA2 DNA repair associated)
- CDKN2A (cyclin dependent kinase inhibitor 2A)
- PALB2 (partner and localizer of BRCA2)
- NUTM1 (NUT midline carcinoma family member 1)
- BRCA1 (BRCA1 DNA repair associated)
- PALLD (palladin, cytoskeletal associated protein)
- KRAS (KRas proto-oncogene, GTPase)
